Organism: Homo sapiens
Source: Enrichr library Jensen TISSUES
Set type: genes or proteins expressed in a tissue or cell type
Resource: http://tissues.jensenlab.org/

Genes (9):
AQR, DHDH, H2BC15, HCCS, PBX2, PRRX2, SLC6A12, STAMBP, TBX19

Gene set: f1
